microRNA set: Ret
Species: Mus musculus
Database: miEAA, NPInter mature

microRNAs (2):
- mmu-miR-10a-3p
- mmu-miR-10b-3p
